ATF7
Homo sapiens, miEAA, NPInter mature

microRNAs (8):
- hsa-miR-376b-3p
- hsa-miR-516a-3p
- hsa-miR-376a-3p
- hsa-miR-603
- hsa-miR-516b-3p
- hsa-miR-222-3p
- hsa-miR-221-3p
- hsa-miR-181a-3p
